Compound: GSK2221681A
Species: Homo sapiens
Database: Probes & Drugs

Targets (13):
- AAK1 (AP2 associated kinase 1): inhibitor; biochemical pActivity 6.83
- ACVR1B (activin A receptor type 1B): inhibitor; biochemical pActivity 6.1
- AURKA (aurora kinase A): biochemical pActivity 5.7
- AURKB (aurora kinase B): biochemical pActivity 4.8
- BMP2K (BMP2 inducible kinase): inhibitor; biochemical pActivity 6.02
- CDC42 (cell division cycle 42): inhibitor; biochemical pActivity 5.81
- CLK4 (CDC like kinase 4): inhibitor; biochemical pActivity 5.81
- MELK (maternal embryonic leucine zipper kinase): inhibitor; biochemical pActivity 5.95
- MYLK3 (myosin light chain kinase 3): inhibitor; biochemical pActivity 5.85
- PDPK1 (3-phosphoinositide dependent protein kinase 1): biochemical pActivity 6.9
- PRKCZ (protein kinase C zeta): inhibitor; biochemical pActivity 5.82
- PRKX (protein kinase cAMP-dependent X-linked catalytic subunit): inhibitor; biochemical pActivity 5.9
- TGFBR1 (transforming growth factor beta receptor 1): biochemical pActivity 6.3
